ZFP1 (ZFP1 zinc finger protein)
Homo sapiens, ChEA3, ARCHS4 co-expression library

Content: the 300 genes whose expression follows the factor's most closely across public RNA-seq samples

Co-expressed genes (300):
FUT5, MAS1L, CDK15, C1GALT1C1, PPA1, RPL9P16, EEF1GP7, TM9SF2, SMC5, VPS13A, GEMIN4, SPTLC1P5, HAUS6P1, CMTR2, CD69, CCNJ, TRDMT1, CPA3, ZNF175, SNAPC3, AKAP17BP, MLLT11, NREP, CMA1, OR10V1,
PRSS29P, NIP7P3, TUBA1A, GPRASP1, SPTLC1P4, UBE2E3, YWHAQ, FNBP1L, GSTA4, GALNT1, SNX19P3, CRMP1, ARRDC3, PFN2, SLC9B1P3, WSB1, STMN1, KASH5, SOX11, JPT1, ATAT1, GPR65, TUBB2B, GALNT11, IGLV1-62,
CEP170, MAP2, GNG2, FTLP19, MARCHF6, RPS17P1, HSDL1, MRFAP1L1, TUBB3, CIBAR1, FEZ1, DPYSL5, TRIM64C, SLC16A14, UHMK1, TUBB2A, CXADR, ST8SIA2, CBX5, PCDHB2, RTN1, TMEM35A, CLASP2, WASF1, FER,
ZNF138, RFPL4AP7, SRP9, REEP1, NSF, PJA2, MAGED4B, FXYD6, OR2M3, SLC25A6P5, TTC3, FZD3, ROPN1, HDAC2, MOXD2P, BTF3L4, NAP1L3, PGAP1, TRAV31, MAP1B, PJA1, SOX4, SSBP2, MAGED1, CDK5R1,
TAGLN3, WDR47, ANKRD46, FOXG1, DPYSL2, PKIA, RUFY3, ZNF404, TMEM245, AASDHPPT, TBPL1, CEP170P1, EAPP, TMSB15A, RTN3, GLOD5, GAD1, INA, CNTNAP2, CDH2, MOB1B, MCF2, VBP1, RPS6P8, PNMA1,
BLCAP, MSANTD3-TMEFF1, CSRNP3, RCN2, SMYD3, TSPY3, UBE2V2, KLHL9, MAPK10, TCF4, HMGCR, DDX18P5, SMARCAD1, SERINC1, EPHA5, NPIPA2, TUBB, TERF2IP, GRIA1, OXCT1, PAFAH1B3, OLA1, ZNF536, PAK5, LRRC40,
ZNF585A, MAGED4, ACTL6B, MACROH2A2, CXCL2, TPT1P1, COMMD2, RUNX1T1, CCNG2, TRIM2, HSBP1P1, KIDINS220, CEP97, TIA1, RO60, MORF4L1, ZNF300, ZNF783, GDAP1, CNOT7, WNK3, NXPH1, PTBP2, PHYHIPL, ATXN7L3B,
SFXN1, ANXA11, BCRP2, ACVR2A, MROH3P, SIRT3, NOVA1, ZC2HC1A, KLHL7, ZDHHC17, ABHD17B, BEX1, APC, PIK3R3, LRCH2, RNGTT, FUT9, ZNF292, KBTBD6, NUDT11, RGS13, ZNF254, HSPE1P8, DCK, ADD2,
VSTM2A, DNM2, TRIM36, RBFOX2, KIFAP3, ABI2, SKA2, DUSP10, ZNF708, EXOC5, CLVS2, PDZRN4, PAG1, USP11, TCEAL7, SLC71A3P, BEX4, SLC35E2A, NUDT10, CTNNA2, PGM2L1, FBXO21, ZNF286B, MSMO1, KIAA1586,
TP53BP1, CCDC117, HSBP1, HNRNPDL, FAM117B, ATAD1, CCDC112, NPIPA5, PHF6, CYP51A1, ZNF260, TCF12, HDHD2, GET1, NIP7P1, BRD3, MARCKS, ZNF195, MAPK8, DOK5, UBE2CP4, ZNF91, PDE1A, KDM5B, MMADHC,
PDS5B, TLN1, DLX6, PDIK1L, DCX, DNAJA1, FABP5P3, STOX2, DLX5, IGFBPL1, ELAVL2, MYEF2, ROBO1, CNOT2, FAM110B, CADM1, EPHA3, TRAV35, KIAA0408, POM121L9P, SPIN1, ATXN10, SLC32A1, SCAPER, OXR1,
SMARCE1, FSD1L, MORN4, PREPL, TRAPPC11, ENO2, PHB1P19, ARMC1, NUDT21, SCMH1, ZNF665, RBM4B, ARPC1B, SCN3A, PPFIA2, KIF3A, NOL4, SUMO2, TMSB15B, SERF2, DLX1, ZNF43, DYNLT5, STAT6, GPRASP2
